Gene list: GOBP_INTERLEUKIN_8_MEDIATED_SIGNALING_PATHWAY
Species: Mus musculus
Database: MSigDB 2026.2.Mm, GO biological process
Description: interleukin-8-mediated signaling pathway
Exact source: GO:0038112

Members (5):
- Cxcr1 (C-X-C motif chemokine receptor 1)
- Cxcr2 (C-X-C motif chemokine receptor 2)
- Gnai1 (G protein subunit alpha i1)
- Pik3ca (phosphatidylinositol-4,5-bisphosphate 3-kinase catalytic subunit alpha)
- Raf1 (Raf1 proto-oncogene, serine/threonine kinase)
